Gene set: RPLP0
Species: Homo sapiens
Database: Enrichr library BioPlex 2017
Set type: proteins that physically interact with the named protein or belong to its complex
Resource: http://bioplex.hms.harvard.edu/

Genes (15):
CCNDBP1, BHLHA15, RBM34, MRM3, RPL37A, RRS1, RPL8, RPL30, CNBP, RPL28, ZC3HAV1, MACROH2A2, TUBA8, RRP8, MAGEB10
